Organism: Mus musculus
Source: MSigDB 2026.2.Mm, Mammalian Phenotype Ontology

Members (220):
9030622O22Rik, Abca12, Abca3, Ace2, Adam17, Adamtsl2, Adgrf5, Afap1l2, Ak7, Ank3, Ano1, Aqp3, Ascl1, Atf5, Atg101, Atp23, B3gnt2, Bbs1, Bbs2, Bbs4, Bid, Bloc1s6, Bmper, C3ar1, Carns1,
Casp3, Casp9, Cav1, Cby1, Cc2d2a, Cckar, Ccn2, Ccno, Cd163, Cdk13, Cdkn2c, Cebpa, Celsr1, Cep290, Cetn2, Cfap43, Cfap54, Cftr, Chd7, Chl1, Chrna7, Cish, Cited2, Clca1, Cldn18,
Cnga2, Copa, Crb3, Crh, Crk, Cxcr2, Cyp1a2, Dhcr7, Dlx5, Dnaaf11, Dnaaf2, Dnaaf3, Dnaaf5, Dnah5, Dnah9, Dnai1, Dpp4, Drc1, Dsg3, E2f4, Ebf2, Eda, Edaradd, Egfr, Emb,
Enkd1, Epas1, Errfi1, Fancl, Fbn1, Fezf1, Fgf10, Fgfr2, Foxa2, Foxg1, Foxj1, Foxp3, Fpr2, Fras1, Fst, Fstl1, Gas2l2, Gas8, Gdf11, Gfy, Gli2, Gli3, Gmnc, Gnptab, Golga2,
Gpr4, Grem1, Gsc, Gsx2, Gyg1, H2bc21, Hbegf, Hck, Hes1, Hesx1, Hgsnat, Hikeshi, Hnrnpa3, Hoatz, Hopx, Hoxa5, Hps1, Hpse, Hsd11b1, Hspa5, Hydin, Ifi27l2a, Igf1, Il33, Il4ra,
Insm1, Itga3, Itgb4, Kif19a, Lamp3, Lgals1, Lhx4, Lipa, Lmo7, Lox, Lpo, Lrrc56, Lrrk2, Lyst, Lyz2, Mapk6, Marveld2, Mcidas, Mcrip1, Mkks, Mmp14, Mns1, Nabp2, Ndst1, Nedd4l,
Neurod1, Nfib, Nkx2-1, Nkx2-9, Nos3, Npc1, Npc2, Npy1r, Npy2r, Nr3c1, Nubp1, Nxnl2, Odad2, Or2b4, Otx2, Pam, Pax6, Pdcd6ip, Pdpn, Phip, Pou2af2, Prdx6, Ptges3, Pthlh, Pura,
Rab38, Rcn3, Relb, Robo1, Rora, Rpl10a, Runx3, Sav1, Scgb1a1, Scgb3a1, Scgb3a2, Sec23b, Serpinb3a, Sftpb, Sftpc, Sftpd, Six1, Snx5, Spag17, Spdef, Stat6, Tab1, Tacr1, Tcf21, Tekt2,
Tfcp2l1, Tgfb3, Thbs1, Tmem38b, Tnfrsf11a, Trip11, Trp63, Trps1, Ttc8, Ttll1, Tubb4b, Ulk4, Vangl2, Vdac3, Wdr11, Wfdc2, Wnt7b, Zeb1, Zfp423, Zmynd10

Gene list: MP_ABNORMAL_RESPIRATORY_EPITHELIUM_MORPHOLOGY
any structural anomaly of the pseudostratified ciliated epithelium that lines much of the conducting portion of the airway, including part of the nasal cavity and larynx, the trachea, and bronchi
Exact source: MP:0010942
